# TG(18:1(11Z)/18:4(6Z,9Z,12Z,15Z)/20:2n6)

Organism: Homo sapiens
Source: Harmonizome dataset HMDB Metabolites of Enzymes
Set type: metabolite
Association: protein-metabolite associations by manual literature curation
Measurement: association by literature curation

Genes (34):
APOA1, APOA4, APOA5, APOB, APOC3, APOE, CD36, CEL, CES1, CETP, CPT1A, CPT1B, CPT2, DGAT1, DGAT2, LIPA, LIPC, LIPE, LIPF, LIPG, LPL, MGLL, MOGAT1, MOGAT2, MOGAT3,
MTTP, P4HB, PLB1, PNLIP, PNLIPRP1, PNLIPRP2, PNPLA3, PNPLA4, SLC27A1

Link: http://www.hmdb.ca/metabolites/HMDB49584
